GO term: regulation of presynapse organization
Species: Caenorhabditis elegans
Database: Gene Ontology annotations
Description: Any process that modulates the physical form of a presynapse.
Identifier: GO:0099174
Synonyms: regulation of presynapse organisation; regulation of presynapse structure
Parent terms: is a regulation of synapse organization
Regulates: regulates presynapse organization
Child terms with annotated genes: regulation of presynapse assembly (8); regulation of terminal button organization (2)
Aspect: biological process
Evidence codes: IEA electronic annotation

Genes annotated directly (1):
- rpm-1 (E3 ubiquitin-protein ligase rpm-1): involved in, IEA

Further genes annotated to more specific terms (9):
- atg-9 (Autophagy-related protein 9)
- cdk-5 (Cyclin-dependent-like kinase 5)
- cebp-1 (CCAAT/enhancer-binding protein homolog 1)
- cyy-1 (Cyclin-Y)
- gon-1 (A disintegrin and metalloproteinase with thrombospondin motifs gon-1;Peptidase M12B domain-containing protein)
- mak-2 (MAP kinase-activated protein kinase mak-2)
- syd-2 (Liprin-alpha)
- unc-104 (Kinesin-like protein unc-104)
- vps-35 (Vacuolar protein sorting-associated protein 35)
